Organism: Homo sapiens
Source: Alliance of Genome Resources disease annotations
Evidence codes: IAGP association of genotype and phenotype

Associated genes (1):
- CRYM (crystallin mu): implicated, IAGP

Disease: autosomal dominant nonsyndromic deafness 40
An autosomal dominant nonsyndromic deafness that has material basis in mutation in the CRYM gene on chromosome 16p12.
Identifier: DOID:0110566
Synonyms: autosomal dominant deafness 40; AUTOSOMAL DOMINANT NONSYNDROMIC HEARING LOSS 40; DFNA40
Parent terms: is a autosomal dominant nonsyndromic deafness
